Organism: Rattus norvegicus
Source: Rat Genome Database disease ontology annotations
Evidence codes: ISO sequence orthology

Genes annotated directly (1):
- Raf1 (Raf-1 proto-oncogene, serine/threonine kinase): ISO from ClinVar PMID:25741868

Disease: trigonitis
Identifier: DOID:13507
Parent terms: is a cystitis
